GO term: membrane bending
Species: Gallus gallus
Database: Gene Ontology annotations
Description: A membrane organization process resulting in the bending of a membrane.
Identifier: GO:0097753
Parent terms: is a membrane organization
Aspect: biological process
Evidence codes: IBA biological aspect of ancestor; IEA electronic annotation

Genes annotated directly (2):
- PICALM (phosphatidylinositol binding clathrin assembly protein): involved in, IEA
- ICA1 (islet cell autoantigen 1): involved in, IBA
